# Urocanic aciduria

Organism: Homo sapiens
Source: Human Phenotype Ontology gene annotations

An increased concentration of urocanic acid in the urine.

Genes with this phenotype in their diseases (1):
- UROC1 (urocanate hydratase 1): urocanic aciduria (OMIM:276880, 1/1); Urocanic aciduria (ORPHA:210128, very frequent)

Identifier: HP:0012237
Synonyms: High urine urocanic acid levels
Parent terms: is a Elevated urinary carboxylic acid
